ClinVar Gene-Phenotype Associations
Organism: Homo sapiens
Source: Harmonizome
SNP-phenotype associations curated by ClinVar users from various sources

Febrile seizures, familial, 4: ADGRV1
Left ventricular noncompaction 6: TNNT2
Mental retardation, autosomal dominant 29: SETBP1
Syndactyly type 9: BHLHA9
  Mesoaxial synostotic syndactyly (MSSD) with phalangeal reduction is a novel and distinct form of non-syndromic syndactyly including complete syndactyly of the 3rd and 4th fingers with synostoses of the corresponding metacarpals and associated single phalanges, syndactyly of the 2nd and 3rd toes and 5th finger clinodactyly. (Orphanet Rare Disease Ontology, Orphanet_157801)
Adams-Oliver syndrome 1: ARHGAP31
Griscelli syndrome type 2: RAB27A
Paroxysmal familial ventricular fibrillation: CACNA1C, RYR2
Non-ketotic hyperglycinemia: AMT, GCSH, GLDC
  An amino acid metabolic disorder that involves abnormally high levels of the amino acid glycine in bodily fluids and tissues. (Human Disease Ontology, DOID_9268)
Wilms tumor 1: WT1
Immunodeficiency 23: PGM3
Adenosine triphosphate, elevated, of erythrocytes: PKLR
  Autosomal dominant phenotype characterized by increase of red blood cell ATP. (Experimental Factor Ontology, EFO_0005840)
Mucopolysaccharidosis, MPS-III-C: HGSNAT
Congenital stationary night blindness, type 2A: CACNA1F
Axenfeld-Rieger syndrome type 1: PITX2
Pulmonary alveolar microlithiasis: SLC34A2
  OMIM mapping confirmed by DO. [SN]. (Human Disease Ontology, DOID_12117)
Lynch syndrome:Hereditary cancer-predisposing syndrome: MSH2
Adenylate kinase deficiency, hemolytic anemia due to: AK1
Tatton-Brown-rahman syndrome: DNMT3A
Carnitine acylcarnitine translocase deficiency: SLC25A20
  Carnitine-acylcarnitine translocase (CACT) deficiency is a life-threatening, inherited disorder of fatty acid oxidation which usually presents in the neonatal period with severe hypoketotic hypoglycemia, hyperammonemia, cardiomyopathy and/or arrhythmia, hepatic dysfunction, skeletal muscle weakness, and encephalopathy. (Orphanet Rare Disease Ontology, Orphanet_159)
Iodotyrosyl coupling defect: TG
Myasthenic syndrome, slow-channel congenital: CHRNA1, CHRNB1, CHRND
Deafness, autosomal recessive 12: CDH23
Osteopetrosis, autosomal recessive 8: SNX10
Muscle AMP deaminase deficiency: AMPD1
Spinocerebellar ataxia, autosomal recessive 7: TPP1
Glycogen storage disease type III: AGL
Parkinson disease 5: UCHL1
Cataract, posterior polar, 3: CHMP4B
Carbonic anhydrase va deficiency, hyperammonemia due to: CA5A
Islet cell hyperplasia: KCNJ11
  A carbohydrate metabolic disorder that involves low blood glucose resulting from an excess of insulin. (Human Disease Ontology, DOID_13317)
